# GO0006974 response to dna damage stimulus

Organism: Mus musculus
Source: miEAA, miRWalk GO mature

microRNAs (66):
mmu-miR-21a-5p mmu-miR-200c-3p mmu-miR-375-3p mmu-miR-302d-3p mmu-miR-190a-5p mmu-miR-503-5p mmu-miR-200b-3p mmu-miR-132-3p mmu-miR-124-3p mmu-miR-223-3p mmu-mir-132 mmu-miR-195a-5p mmu-miR-709 mmu-miR-449a-5p mmu-miR-136-5p mmu-miR-24-3p mmu-miR-324-3p mmu-miR-340-5p mmu-miR-34a-5p mmu-miR-103-3p mmu-miR-9-5p mmu-miR-17-5p mmu-miR-29a-3p mmu-miR-34b-5p mmu-miR-7b-5p
mmu-miR-16-5p mmu-miR-541-5p mmu-miR-15a-5p mmu-miR-210-3p mmu-miR-294-3p mmu-miR-181a-1-3p mmu-miR-141-3p mmu-miR-133a-3p mmu-miR-140-5p mmu-miR-291a-3p mmu-miR-106b-5p mmu-miR-29c-3p mmu-miR-1a-3p mmu-miR-155-5p mmu-miR-181a-5p mmu-miR-139-5p mmu-miR-19b-3p mmu-miR-295-3p mmu-miR-297a-5p mmu-miR-34c-5p mmu-miR-362-5p mmu-miR-29b-3p mmu-miR-30e-5p mmu-miR-26a-5p mmu-miR-497a-5p
mmu-miR-25-3p mmu-miR-183-5p mmu-miR-425-5p mmu-let-7c-5p mmu-miR-20a-5p mmu-miR-122-5p mmu-miR-758-3p mmu-let-7b-5p mmu-miR-291b-3p mmu-miR-199a-5p mmu-miR-301b-3p mmu-miR-486a-5p mmu-miR-93-5p mmu-miR-181b-5p mmu-miR-149-5p mmu-miR-451a
